WDR81
Homo sapiens, miEAA, miRTarBase mature

microRNAs (35):
- hsa-miR-92a-3p
- hsa-miR-92b-3p
- hsa-miR-363-3p
- hsa-miR-500b-3p
- hsa-miR-4265
- hsa-miR-25-3p
- hsa-miR-761
- hsa-miR-4685-5p
- hsa-miR-4322
- hsa-miR-3714
- hsa-miR-6770-5p
- hsa-miR-6510-5p
- hsa-miR-1909-3p
- hsa-miR-527
- hsa-miR-32-5p
- hsa-miR-6853-5p
- hsa-miR-6722-3p
- hsa-miR-605-3p
- hsa-miR-4296
- hsa-miR-1268b
- hsa-miR-367-3p
- hsa-miR-128-3p
- hsa-miR-548aw
- hsa-miR-3649
- hsa-miR-4648
- hsa-miR-214-3p
- hsa-miR-711
- hsa-miR-1268a
- hsa-miR-299-3p
- hsa-miR-518a-5p
- hsa-miR-3619-5p
- hsa-miR-6764-5p
- hsa-miR-1253
- hsa-miR-1915-3p
- hsa-miR-6837-5p
